# platelet activating factor catabolic process

Organism: Sus scrofa
Source: Gene Ontology annotations
Aspect: biological process
Evidence codes: IEA electronic annotation

The chemical reactions and pathways resulting in the breakdown of platelet activating factor, 2-O-acetyl-1-O-octadecyl-sn-glycero-3-phosphocholine.

Genes annotated directly (1):
- PLA2G10: involved in, IEA

Identifier: GO:0062234
Synonyms: 2-O-acetyl-1-O-octadecyl-sn-glycero-3-phosphocholine catabolic process
Parent terms: is a glycerol ether catabolic process; is a platelet activating factor metabolic process; is a glycerophospholipid catabolic process
